RNA stabilization
Homo sapiens, Gene Ontology annotations

Prevention of degradation of RNA molecules.

Identifier: GO:0043489
Parent terms: is a regulation of RNA stability; is a negative regulation of RNA catabolic process
Child terms with annotated genes: tRNA stabilization (4); mRNA stabilization (76); telomerase RNA stabilization (4)
Aspect: biological process
Evidence codes: IBA biological aspect of ancestor; IEA electronic annotation; IMP mutant phenotype; ISS sequence or structural similarity

Genes annotated directly (6):
- IGF2BP2 (insulin like growth factor 2 mRNA binding protein 2): involved in, IMP PMID:36354136
- METTL3 (methyltransferase 3, N6-adenosine-methyltransferase complex catalytic subunit): involved in, IMP PMID:36354136
- METTL4 (methyltransferase 4, N6-adenosine): involved in, IMP PMID:36354136
- NAF1 (nuclear assembly factor 1 ribonucleoprotein): involved in, ISS (has input RNAcentral:URS00002982D8_9606; part of box H/ACA snoRNP assembly); ISS (has input RNAcentral:URS00004B4AC7_9606; part of box H/ACA snoRNP assembly); ISS; IEA
- PHAX (phosphorylated adaptor for RNA export): involved in, IMP PMID:28297668
- ZCCHC17 (zinc finger CCHC-type containing 17): involved in, IBA

Further genes annotated to more specific terms (82):
ADARB2, ANGEL2, AXIN2, BCLAF1, BOLL, CIRBP, CRYZ, CSDE1, DAZ1, DAZ2, DAZ3, DAZ4, DAZL, DHX36, DHX9, DKC1, DND1, E2F1, EIF4ENIF1, ELAVL1, ELAVL4, FAM76B, FBLL1, FUS, GDNF,
HNRNPA0, HNRNPC, HNRNPD, HNRNPU, IGF2BP1, IGF2BP3, IKBKE, IREB2, L1TD1, LARP1, LARP1B, MAPK14, MAPKAPK2, MEIOC, METTL1, METTL14, MYD88, NICOL1, NOCT, NRDE2, NSUN2, PABPC1, PAIP1, PARN, PNN,
PRRC2A, PRRC2B, QKI, RBM24, RBM38, RBM47, RNH1, SEPTIN14P20, SLC11A1, SNIP1, SNW1, SRSF1, SYNCRIP, TAF15, TARDBP, TENT5A, TENT5B, TENT5C, TENT5D, THORLNC, THRAP3, TIRAP, TRAF2, TRAF3IP2, TRAF5,
TRDMT1, VIP, YBX1, YBX3, ZAR1, ZC3H14, ZFP36
